FMN transmembrane transporter activity
Homo sapiens, Gene Ontology annotations

Enables the directed movement of flavine mononucleotide (FMN) from one side of a membrane to the other.

Identifier: GO:0044610
Synonyms: flavine mononucleotide transmembrane transporter activity
Parent terms: is a nucleotide transmembrane transporter activity; is a carbohydrate derivative transmembrane transporter activity
Aspect: molecular function
Evidence codes: IBA biological aspect of ancestor; IDA direct assay

Genes annotated directly (1):
- SLC25A17 (solute carrier family 25 member 17): enables, IDA PMID:22185573; IBA
